# negative regulation of ossification

Organism: Danio rerio
Source: Gene Ontology annotations
Aspect: biological process
Evidence codes: ISS sequence or structural similarity

Any process that stops, prevents, or reduces the frequency, rate or extent of ossification, the formation of bone or of a bony substance or the conversion of fibrous tissue or of cartilage into bone or a bony substance.

Genes annotated directly (1):
- tmem53 (transmembrane protein 53): involved in, ISS

Further genes annotated to more specific terms (3):
- ahsga (alpha 2-HS glycoprotein a)
- fap (fibroblast activation protein, alpha)
- rflnb (refilin B)

Identifier: GO:0030279
Synonyms: down regulation of ossification; down-regulation of ossification; downregulation of ossification; negative regulation of bone biosynthesis; negative regulation of bone formation
Parent terms: is a regulation of ossification; is a negative regulation of multicellular organismal process
Regulates: negatively regulates ossification
Child terms with annotated genes: negative regulation of bone mineralization (3)
